Organism: Mus musculus
Source: Enrichr library miRTarBase 2017
Set type: experimentally supported targets of a microRNA
Resource: http://mirtarbase.mbc.nctu.edu.tw/

Genes (16):
B4galnt2, C2ORF68, Cadm2, Eif4g2, Fubp1, Klhdc9, Lrrc39, Onecut2, Padi2, Psmb11, Sema6d, Slc12a8, Syt11, Zfp287, ZNF567, ZNF878

Gene set: mmu-miR-3092-3p
